Set: mcf2
Species: Homo sapiens
Database: Harmonizome dataset GeneRIF Biological Term Annotations
Description: MCF.2 cell line derived transforming sequence. The oncogenic protein encoded by this gene is a guanine nucleotide exchange factor (GEF) that exerts control over some members of the Rho family of small GTPases. Several transcript variants encoding different isoforms have been found for this gene. These isoforms exhibit different expression patterns and varying levels of GEF activity.[provided by RefSeq, Jan 2010] (NCBI Entrez Gene Database, 4168)
Set type: biological term
Association: gene-biological term associations from literature-supported statements describing functions of genes
Measurement: association by literature curation

Genes (3):
- MCF2 (MCF.2 cell line derived transforming sequence)
- CDC20 (cell division cycle 20)
- TFF1 (trefoil factor 1)
